Factor: Pds5b (PDS5 cohesin associated factor B)
Organism: Mus musculus
Source: ChIP-Atlas target genes
Method: ChIP-seq peaks within 1 kb of the transcription start site, averaged over public experiments; at most 1,000 genes are listed

Genes ranked by mean peak score (1000):
Tmem270, Mgat5b, Radil, Slc36a1, Snai1, Scnn1g, Iscu, Ahcyl1, Abca14, Kcnh1, Pxn, Ptpre, Pde2a, Steap1, Synm, Acbd4, Grik4, Gins4, Gnpda1, Mycl, Ptpru, Ccdc110, Cnnm2, Faap20, Lsm11,
Rapgef1, Pou2f2, Rai1, Vps18, Upk2, Selenom, Mtnr1a, Nr6a1, Rerg, Nat8f4, Irak2, Clu, Sorcs2, Chd9, Vav2, Ndufa6, Ccdc83, Pafah2, Rac3, Cilk1, Nog, Dhx8, Cntfr, Snx18, Hook2,
Col23a1, Bcl2l1, Slc25a45, Haspin, Mcm5, Cirbp, Scgb1c1, Piezo1, Vps36, Pear1, Trappc3, Ccin, Sik2, Aadat, Megf10, Zfta, Hoxb5, Spata20, Adra1d, Itga9, Pola2, Hcrtr1, Tmem191, Snrpe, Sp2,
Necab2, Dmtn, Wnt9a, Ephb1, Plcb1, Mterf1b, Spns1, Ddx20, Ror2, Kif26a, Slc33a2, Fam171a1, Timm22, Erlin2, Ephb3, Cemip, Trpm3, Alpl, Rab32, Tgfb3, Katnbl1, Smim44, Zfp638, Comtd1, Olfm1,
Tnfaip8l2, Tcf7l1, Drd1, Stag1, Lsm4, Stat6, Hcn1, Ankrd39, Rprm, Islr2, Gse1, Polr3e, Tinf2, Mterf1a, Ube2ql1, Apob, Dusp23, C1qtnf1, Nudt15, Epb41l4b, Basp1, Tesk1, Sh3glb1, Abt1, Cfap97d1,
Nudt17, Parm1, 2010003K11Rik, Chct1, Tafa5, Gadd45b, Egr2, Tedc1, Top1mt, Rbm17, Mlf2, Sema6b, Ppfia4, Ccdc88c, Rhof, Gm3667, Timcc, Lgi4, Cdc20b, Ntrk2, Scn3a, Sh3rf3, Dusp13, Dnmbp, Olfml3,
Farp1, Nsfl1c, Wnt7a, Pdgfra, Plcd3, Ciao3, Lactbl1, Catip, Hic1, Scara5, Lyzl6, Lrrc24, C030006K11Rik, Slc48a1, Traf5, Thbs3, Cep135, Adra1b, Ntn5, C1rb, Abr, Ccdc85a, Mical2, Eif3f, Trpm5,
Ascl5, Cdk9, Adra2b, Mafb, Elmo1, Epb41l4a, Rnf150, Tmem14a, Mettl21a, Cdk17, Nceh1, Fcor, Rad51d, Dlk2, Srgap1, Dock5, Endov, Rbm4b, Dpep2, Ppdpf, Gbp3, Mnd1, Lhfpl7, Tshr, Col6a2,
Syt17, Gm11100, Lrrc45, Cenpx, Srcin1, Spock1, Gm8439, Tmcc2, Tmtc2, Ankle1, Dtx4, Tns1, Rufy4, B3gat2, Mertk, Apoa2, Rnf43, Pfn4, Reps1, Calb2, Tsen54, Caskin2, Coq2, Tesmin, Fimp1,
Pts, Suds3, Atp5mc2, Lgr6, Gstm1, Ninj2, Cdc42ep2, Nppc, Dip2b, Dapk2, Rgs9, Pdzd9, Nob1, Cep70, Ltbp1, Senp3, Cep164, Rab27a, Gm6569, Bdh2, Lingo1, Tmem158, Nr1h3, Csrp1, Apbb2,
B9d1, Lrfn2, Myrf, A630001G21Rik, Pou2f1, Mob3b, Trex1, Becn1, Plekhb1, Dctpp1, Trip10, Gpr108, Mro, Ankrd6, Enc1, Htr1a, Hsd17b14, Adrm1, Ptpn2, Mrpl17, Setd2, Hoxa5, Mrps14, Trabd2b, Prickle4,
Frs3, Tspan18, Parp11, Glt6d2, Cldn1, Ndufaf6, Hsd17b6, Parl, Slc6a19, Ovca2, Esr2, Carmil1, Tfap2c, Pcp4, C1ra, Hsd3b7, Inhba, Crybg1, Adamts17, Tctn3, Entpd1, Slc39a13, Ca2, Rpp30, Megf8,
Igfbp7, Denr, Fntb, Ablim3, Hjurp, A730008H23Rik, Astl, Hoxc5, Psmc4, Garem1, Dact3, Fmnl3, Gdf5, Ccdc124, Ddx47, Ryr2, Fbxo7, Gtf2h2, Socs3, Lig4, Synj2, Best1, Ahcyl2, Ddx24, Rwdd3,
Glipr1l3, Rab37, Lpin3, Cstdc2, Dpysl3, Asmt, Cdk20, Lsr, Fam187b, Rasd1, Gng8, Wbp2, Cfap299, Zcwpw2, Azi2, Afap1l2, Ramp1, Pop5, Barx2, Tsfm, Myo7a, Kcnk13, Mc3r, Med11, Adora2a,
Ppard, Wrap53, Trp53, Gucy2g, Miso1, Zfp746, Pex10, Cyren, Grk5, Tnfrsf21, Bambi, Ube2q1, Sh3bp5, Fbl, Rrp9, Parp3, Vegfa, Cblc, Cd164, Acaa1b, Nipsnap2, Flvcr2, AI413582, Tent5b, Copg1,
Bdnf, Foxs1, Csk, Msantd1, Gata3, Rcc1, Mc5r, Sdk1, Slc12a9, Pik3r5, Erap1, Kmt2b, Eml1, Casp2, Tonsl, Sec31b, Slc9a4, Atp7a, Cdh23, Cebpb, Trpv2, Mmgt2, Lrrc75a, Bms1, Coxfa4l3,
Bcl6b, Gm10634, 1600014C10Rik, Epc1, Ccny, Npff, Col27a1, Zfp54, Stk11, Mtus2, S100a3, Cdk5rap3, Lacc1, Ccdc122, C2cd4b, Meltf, Ints14, Kifc2, Rtca, Tph2, Nrg1, Apmap, Trappc3l, Tafa2, Nxph3,
Ccbe1, Neto2, Carmil2, Fbxo32, Ngdn, Map4k5, Atl1, Slc6a4, Spata33, Chmp1a, Rrbp1, Pink1, Cdc14b, Hoxc10, Ttll1, Mrpl39, Limk2, Tmem95, Ntrk1, Ehd2, Ap5s1, Dynlt5, Flnb, Kcnj11, Mapk14,
Npy1r, Unc45a, Abca1, Wdr38, Mecom, Rab3il1, Idnk, Dsel, Apba2, Med23, Ark2n, Tmem220, Adprs, Cyp46a1, Efnb1, Tbc1d9b, Plin3, Rtn4rl1, Zbtb45, Slc2a4, Sulf2, Slc16a11, Scai, Atp6v0d1, Tmem167b,
Plekhg2, Rpl7l1, Nme8, Klhdc9, Pomk, Pcdhga12, Cenpc1, Ndufaf4, Krabd5, Alyref2, F3, Ints7, Dtl, Vps37d, Galt, Lrig2, Tpbgl, Marcksl1, Ap1m2, Gm5544, Diaph1, Aldh1a2, Tlcd1, Pepf, Kifc3,
Atp8b5, Samd9l, Nme6, Gprc5b, Cbfa2t3, Pfkfb3, Spag1, Edrf1, Gm3336, Flt3l, Dand5, Zfp341, Kctd15, Pds5b, Fgf15, Pex7, Med13, Tlr2, Rsad1, Nemp1, T2, Otos, Tnni2, Als2, Ankrd44,
Pgcka1, Ror1, Mycn, Gpr135, Ppm1j, Dnajc22, Sufu, Actr1a, Ccdc126, Cpne8, Trmu, Fdxacb1, Cfap68, Gdnf, Tpd52l1, Prnd, Rimbp3, Cep85, Itih1, Pax2, Ush1g, Otop2, Cnnm4, Npr1, Ndufv1,
Vta1, Tap2, Gnas, Tmem200a, Dhx30, Pdxdc1, Mpv17l, Trappc5, Cyhr1, C1rl, Cdc73, Adra2a, Abcc5, Sirt7, Scn2a, Wif1, Trim69, Crls1, Fam220a, Tcp11, N4bp2l2, Ephb6, Nedd4l, Afmid, Kctd16,
Adgrb2, Inka1, Dtwd2, Prss57, Fam241b, Tprkb, Nat8f1, Rae1, Zfp51, Ankrd2, Taf1c, Cpe, Rnf215, Dop1a, Rbis, Spart, Gfi1b, Cdk6, BC004004, Aipl1, Meak7, Psg16, Sik1, Nuf2, Fuca1,
Hlcs, Zfp398, Nbn, Mafa, Chd1l, Arl4a, Ttc21b, Rxfp3, Frg1, Amigo3, Dagla, Phax, Cpeb1, Aldh7a1, Stk32b, Tmem242, Nme1, Fabp12, Alcam, Ago1, Ube2l6, Ttpal, Nes, Apba1, Hs3st1,
Lrrk1, Arhgef17, Antxr1, Cimip5, Dnlz, Pigyl, Scap, Wnt11, Pals2, Pkn3, Smc3, Cst6, Zfp251, Stim1, Atmin, Calhm5, Nyx, Palm, Grn, Dlgap4, Dhx57, Atg101, Prcp, Dhcr7, Ddias,
Ltbp2, Dennd4b, Cfap100, Grm8, Gypa, Cebpa, Tcf7l2, Atad2b, Slc43a2, Fndc1, Cebpd, Zzz3, Cd276, Pdrg1, Hspb9, Rpl18a, Gli1, 4921528I07Rik, Ap5b1, Myo1h, Pold1, Ppm1f, Slc35e4, Nhlrc1, Phldb2,
Camk1d, Pim1, Gpx8, Diras2, Faf2, Lix1, Glipr1l1, Hbq1b, 2900026A02Rik, Stmp1, Rbm46, Fzd8, Deptor, Phkg1, Lsm2, Iqgap2, Snapin, Rhou, Wdr41, Glipr2, Cyp1b1, Bmp1, Tgm2, Saa3, Hs1bp3,
Hapln2, Mbd1, Cntrl, Dync1li2, St8sia1, Gnptab, 6820408C15Rik, Eomes, Haus7, Cdh24, Upk1a, Ago2, Ptgfr, Tnfaip3, Ing5, Plekho2, Ciart, H6pd, Kazald1, Ccdc42, Adprhl1, Zpbp, Cnmd, Mical3, Gm2897,
Tagln, Bbs10, Mllt1, H4c11, Cav1, Sox15, Myof, Csmd3, Zfp536, Slc30a1, Slc26a8, Psip1, Chrm5, Slc24a3, Gorasp2, Has2, Tk1, Fam131b, Mmp17, Boll, Trim65, Lsamp, Dazl, Amz2, Grin2b,
Plec, Ccdc177, Morn3, Mfhas1, Timeless, Col1a1, Fam178b, Egfl7, Nfkbil1, Atp6v1g2, Elovl7, Matn2, Irak3, Ect2l, Nectin1, Fhod3, Samd4b, Gmfg, Bend3, Sik3, Pafah1b2, Fam222a, Mgst3, Tpgs1, Azin1,
Igfbp3, Tiparp, Gm3558, Cpne4, Fam171a2, Fgf7, Sncb, Slc35b1, Dgcr6, Icam4, Pgam5, Asb4, Nt5c1a, Idh1, Slc22a23, Decr2, Znrf1, Ddx41, Hoxa10, Tpd52l2, Gjc2, Gad1, Nfkb2, Lmo1, Cenps,
Slc35f1, Edn1, Nop14, Mmaa, Grk4, Usp50, Lpcat4, Ggct, Serpinb9, Rnf144a, Ctxn1, Socs1, B4galnt1, Fbxo43, Garnl3, Secisbp2, Map7, Pcbd2, Dtx3l, Scarb2, Rilp, Slitrk5, Nrxn2, Adam19, Asb16,
Poc1a, Drc12, Gabpb2, Ca13, Mlst8, Ap4e1, Kdelr1, Aox3, Rfc5, Atp2c1, Fitm2, Rnasel, Ndufc1, Psmd11, Slc5a5, 2610042L04Rik, Hcrt, Pcdhac1, Ccdc71l, Cyp11a1, Nsg2, Fbxo6, Asf1b, Ppp1r14a, Pxylp1,
Lsmem1, Eln, Bcl7c, Rhog, Lyrm7, Elf3, Zbp1, Hcn3, Man2a2, Ube2e3, Rflnb, Tpm1, Tmem87b, Armc5, Zfp696, Fis1, Suox, Nkain3, Mettl2, Uqcc2, Btbd16, Met, Gm3500, Gh, Cutc,
Cox15, Bbc3, Smco4, Rusc1, Gatad1, Mrpl38, Rdh10, Hebp2, Rasgef1c, Nxn, Plp1, Upf3a, Rgcc, Fem1a, Lrrc3c, Sema3d, A830018L16Rik, Pigc, 4930558K02Rik, Pknox2, Ehd3, Usp2, Gm3696, Dkk2, Gucy1a2,
Syt8, Neurog2, Catsperz, Zfp319, Usb1, Dlgap1, Coil, Acss2, Tbata, Isoc2b, Arhgap20, Gli2, Tigd2, Rtl9, Map3k15, Amh, Ptprm, Hbq1a, Ppp2cb, Paqr8, Rasgrp1, Alkbh7, Arhgap15, Atp5f1d, Adam32,
Mtf1, Glod5, B3gnt9, Dapk1, Gtsf1l, Prmt3, Prlhr, Bpi, Mettl24, Sh3pxd2a, Pik3cd, Ltb4r2, Nabp2, Tcerg1l, Man2c1, Flrt3, Oma1, Atxn3, Stx3, Sdc2, Aanat, Ctcf, Ppox, Rtn4r, Mroh3,
Map2k1, Cbln2, Tfeb, Nkain2, Foxd2, Vps35l, Mcidas, Irag1, Sema5b, C1qc, Dipk1a, Igf1r, Taf15, Tsc22d3, Ajuba, Sack1d, Cgnl1, Ap1m1, Rbm15b, Lrrc71, Polq, Mad2l2, Thbd, Garem2, Mogs,
Tex261, Echdc1, Abcb8, Jag1, Gcc1, Napa, Gm10406, Fam151b, Stag2, Borcs5, L3mbtl3, Sbk2, Rev1, Zfp74, Them6, Retreg2, Cnppd1, Asap2, Asic5, Asb6, Cdkn2b, Lmtk2, Setbp1, Sack1h, Rps6ka5
